BioPlanet 2019
Organism: Homo sapiens
Source: Enrichr
Each entry lists genes taking part in a curated pathway.

2-LTR circle formation: XRCC5, XRCC6, XRCC4, BANF1, LIG4
ADP signalling through P2Y purinoceptor 1: GNG2, SRC, GNB1, P2RY1, PLA2G4A, MAPK14
AMPK inhibition of chREBP transcriptional activation activity: STK11, PRKAA2, MLXIPL, PRKAG2, PRKAB2
APOBEC3G-mediated resistance to HIV-1 infection: PPIA, APOBEC3G, PSIP1, BANF1, HMGA1
ATM-mediated phosphorylation of repair proteins: MDC1, H2AX, NBN, ATM, BRCA1
Abacavir metabolism: GUK1, MAPDA, ADH1A, PCK1, NT5C2
Abacavir transmembrane transport: ABCB1, SLC22A1, SLC22A3, SLC22A2, ABCG2
Acetylcholine biosynthesis: ACHE, PCYT1A, PDHA2, PDHA1, CHKA, CHAT, PEMT
Activation of C3 and C5: C4B, C5, C2, C4A, C3, CFB
Activation of NOXA and translocation to mitochondria: BBC3, TFDP1, E2F1, PMAIP1, TP53
Activation of PKC through G-protein coupled receptors: NFKBIA, RELA, GNAQ, PRKCB, PRKCA, NFKB1, PLCB1
Activation of RAS in B cells: NRAS, RASGRP1, HRAS, KRAS, RASGRP3
Activation of TRKA receptors: ADCYAP1, NTRK2, NTRK1, ADORA2A, ADCYAP1R1, NGF
Acyl chain remodeling of cardiolipin: HADHB, HADHA, PLA2G4A, PLA2G6, LCLAT1, TAFAZZIN
Acyl chain remodeling of diacylglycerol and triacylglycerol: DGAT2, DGAT1, MGLL, PNPLA2, PNPLA3
Aflatoxin B1 metabolism: AKR7A3, EPHX1, GSTM1, CYP2A13, CYP1A2, CYP3A4, GSTT1, AKR7A2
Alternative NF-kappaB pathway: CHUK, SSPOP, MAP3K14, NFKB1, NFKB2, RELB
Anandamide metabolism: FAAH, CNR2, CNR1, PLD2, PLD1, BAAT, PLD3
Apoptotic factor-mediated response: CASP9, DIABLO, APAF1, CASP7, XIAP, CASP3, CYCS
Arachidonate epoxygenase/epoxide hydrolase pathway: COX8A, COX5A, CYP2C9, CYP2C8, EPHX2, GSTP1, CYP2J2
Arylamine metabolism: SULT1A2, SULT1A1, NAT2, CYP1A2, UGT1A4, NAT1, UGT1A9
Assembly of the ORC complex at the origin of replication: ORC6, ORC5, ORC2, ORC1, ORC4, ORC3
Attachment of GPI anchor to uPAR: PIGT, PIGS, PGAP1, PIGU, PIGK, GPAA1, PLAUR
Axonal growth stimulation: NGFR, ARHGDIA, RHOA, ARHGEF1, NGF
BAD activation and translocation to mitochondria: PPP3R1, PPP3CC, YWHAB, BAD, AKT1, BCL2, BID
BRCA1-dependent ubiquitin ligase activity: FANCD2, FANCA, BRCA1, FANCC, FANCF, FANCE, BARD1, FANCG
Basic mechanisms of SUMOylation: UBE2I, SUMO2, SUMO1, SUMO3, UBA2, SAE1
Beta-oxidation of lauroyl-CoA to decanoyl-CoA: HADHB, ACADL, HADHA, ECHS1, HADH
Beta-oxidation of myristoyl-CoA to lauroyl-CoA: HADHB, ACADVL, ACADM, ACADL, HADHA
Beta-oxidation of pristanoyl-CoA: ACOT8, ACOX3, AMACR, ACOX2, SCP2, HSD17B4, CROT, CRAT
Beta-oxidation of very long chain fatty acids: ACOT8, ACOX1, HSD17B4, ABCD1, ACAA1, CRAT
Bile acid and bile salt biosynthesis via 27-hydroxycholesterol: HSD3B7, CYP27A1, AKR1D1, AKR1C4, CYP7B1, CYP8B1
Binding of RNA by insulin-like growth factor 2 mRNA binding proteins (IGF2BPs/IMPs/VICKZs): ACTB, MYC, IGF2BP2, IGF2BP1, IGF2, IGF2BP3, H19, CD44
Binding of orexin and neuropeptides FF and QRFP to their receptors: NPFFR1, NPFFR2, NPFF, HCRTR1, QRFP, HCRT, QRFPR, HCRTR2
Blockade of neurotransmitter release by botulinum toxin: SNAP25, CHRNA1, CHRM1, VAMP2, STX1A
Bystander B cell activation: CD4, CD40, FAS, HLA-DRA, CD28, FASLG, CD40LG, HLA-DRB1
CHL1 interactions: ITGA1, NRP1, STIP1, ITGB1, CNTN6, CHL1, ITGA2, ANK1
CREB phosphorylation: RPS6KA5, CREB1, ATF1, RPS6KA1, MAPKAPK2, RPS6KA3, RPS6KA2
CREB phosphorylation through the activation of adenylate cyclase: CREB1, ADCY1, ADCY3, PRKACB, ADCY8
Caffeine metabolism: CYP2A7, CYP2A6, NAT2, CYP2A13, CYP1A2, XDH, NAT1
